Transcription factor: LTF (lactotransferrin)
Species: Homo sapiens
Database: ChEA3 tissue library, fibroblast
Content: genes co-expressed with the factor in samples of this tissue

Co-expressed genes (300):
OR56B1, RP11-144M17.1, PRAMEF27, ZFPM2, RP11-548K12.10, RP3-407E4.3, MEIKIN, PTPRB, DUOX2, MEF2C, ADAM3B, IFI44L, SH3RF2, TLR3, MTRNR2L10, LIPK, RAPH1, SINHCAFP3, ZPR1, C3, MYH13, ACTR3BP4, OR51R1P, OR4K12P, SLC18A3,
AC023347.2, PARD6B, CHAT, ARHGAP25, CLCA2, PARP14, PDE10A, BTBD9, PAPPA, SLC9C2, OAS2, MTRNR2L11, OR5D3, XAF1, RFX7, RP11-46B11.2, PCDHGC4, NFIB, C8B, CTD-2370N5.3, BHLHE40, WT1, NAMPT, CDR1, TRIM53AP,
IL6, GOLGB1, CFB, GABRB2, PPP1R12B, RP11-415I12.2, PDLIM3, ENPEP, SAMHD1, RP11-145O15.2, MDM2, FCGR1A, RNF213, AC208162.1, AC225828.1, AC254847.1, OR9R1P, HTR1E, EDAR, RARRES1, MESP1, RBMX2P4, CXCL1, MTRNR2L1, RP11-399K21.5,
KB-1433G4.1, OR2A12, ERAP2, IFI44, CTC-422A18.2, PRRC2C, RP11-358D17.1, BCL6, ABI3BP, RP11-1070B7.1, LCP1, LMO2, CCL2, ZNF971P, MTND4LP11, AFF1, MEPE, ADGRL2, NCOA3, TBX20, FAM90A27P, TAS2R41, GATA4, CYP4X1, NCOA7,
ERN1, IFI27, DRD2, CFH, SNX18P23, WNK1, ZNF302, TNFRSF13C, MYH4, MXD1, ATXN7, MYOC, AC006326.3, MYOCD, MYH11, RP11-274B21.1, RP11-689E3.2, F5, OAS3, AHR, ZNF117, DPP4, GCH1, EIF4G3, HERC6,
RP11-343H5.4, IFI6, MTATP6P22, GLIS3, CXCL2, MT3, B4GALT5, GSN, PNMA2, AC012078.2, KIF21A, CADM3, PTCRA, RP3-389A20.5, B4GALT1, RP11-109M19.4, KMT2A, DMD, RPE65, OTUD1, PALMD, CCND2, VCAN, KLHL15, AFF4,
SLC22A23, PEAK1, CCDC6, NR4A2, SPEN, GAREM1, CDH10, CCR9, CXCL6, SLC25A15P5, EGR1, MACF1, HS2ST1, LUZP1, UBQLN3, IER3, RP11-72K17.2, NCR3LG1, RP11-564P9.1, RP11-598D12.2, PIK3C2A, OR1F12P, KLHDC7B, BUD13P1, ACER2,
ENTREP2, RP11-393M18.5, ITPR1, PNRC1, PIK3R3, TAB2, BMX, GPR156, IMMP1LP2, ITGB1P1, PLSCR4, SIRPB1, GS1-115G20.2, TRANK1, TMEM131, NF1, IRAK3, MTRNR2L6, PDLIM1P2, FMNL2, KCTD12, CPD, LAMA2, DTHD1, SCG2,
SOX9, TNFAIP3, MTND5P1, CTD-2339M3.1, SETD5, CLSTN2, GUCY1A2, F8, ZSWIM6, PARP8, SSH2, CCNA1, KIAA1671, CTB-78O21.1, ZC3H12C, SAMD9, TBX5, DTX3L, GATA6, SLC6A3, RP11-432M8.9, KRT84, RP11-265D19.6, MTND1P16, HTR1B,
TMEM255A, C7, HBA1, CA12, BHLHE41, CD55, MED13, LHFPL2, N4BP1, VSIG10L, EPB41L2, IL36B, MX1, NEUROG1, MT4, NFKBIZ, MAST4, C6orf15, CREG1, ERV3-1, HIVEP1, AC011242.5, RP11-72M10.2, HBA2, CH17-223I5.10,
RP11-374I15.1, ADAR, TPR, SLC25A15P4, PLSCR1, KCNT2, EP300, HIVEP2, KSR1, PATL1, ZDBF2, SRRM2, MYCT1, TBATA, AC255093.2, ATF7, SH3GLB1, ARHGEF3, UBE2H, KRTAP13-1, ZCCHC2, ASAP1, SCNN1B, GATAD2B, IFIH1,
MTND4LP24, TAOK1, RP11-53M11.5, ABCA9, PARM1, RP11-46P12.1, ZSWIM5, FLI1, FNDC3B, ITPR2, COL4A4, ABLIM1, SPARCL1, ABCA6, IL1A, ARHGAP21, HBM, KRTAP19-5, PDLIM5, CDCP1, NTRK3, SPRED2, ASXL2, FAM231D, CHI3L2
